# vesicle transport along microtubule

Organism: Homo sapiens
Source: miEAA, miRPathDB GO Biological process mature

microRNAs (7):
- hsa-miR-1193
- hsa-miR-15a-5p
- hsa-miR-16-5p
- hsa-miR-19b-3p
- hsa-miR-203a-3p
- hsa-miR-214-3p
- hsa-miR-9-5p
